# mmu-miR-3096b-5p

Organism: Mus musculus
Source: Enrichr library miRTarBase 2017
Set type: experimentally supported targets of a microRNA
Resource: http://mirtarbase.mbc.nctu.edu.tw/

Genes (25):
Pin1, Zbtb34, Htr5a, Cst6, Siglece, Dstyk, Eaf1, Ing5, Slc39a1, Gjd4, Ift56, Ranbp3l, Lpp, Nat8l, Trim27, Lpl, Dnajb1, Tnfaip6, Fam241b, Gpcpd1, Sgms2, Mapkbp1, Rbm34, Afmid, Dnase2a
